Curated Gene Ontology annotations of one organism
Evidence codes: ISS sequence or structural similarity

host cell Golgi apparatus (cellular component, GO:0044177)
- Segment-10 (Non-structural protein P8): located in, ISS

host cell plasma membrane (cellular component, GO:0020002)
- Segment-10: located in, ISS

ATP hydrolysis activity (molecular function, GO:0016887)
- Segment-9 (Helicase VP6-A): enables, ISS

Organism: Bluetongue virus (serotype 13 / isolate USA)
